# Acromegaly ORPHA:963

Organism: Homo sapiens
Source: Enrichr library Orphanet Augmented 2021
Set type: genes associated with a disease
Resource: http://www.orphadata.org/

Genes (102):
- ECSIT (ECSIT signaling integrator)
- JOSD2 (Josephin domain containing 2)
- PQBP1 (polyglutamine binding protein 1)
- R3HCC1 (R3H domain and coiled-coil containing 1)
- CCDC124 (coiled-coil domain containing 124)
- LSM10 (LSM10, U7 small nuclear RNA associated)
- DPM3 (dolichyl-phosphate mannosyltransferase subunit 3, regulatory)
- TMEM222 (transmembrane protein 222)
- MRPL55 (mitochondrial ribosomal protein L55)
- B3GAT3 (beta-1,3-glucuronyltransferase 3)
- BRMS1 (BRMS1 transcriptional repressor and anoikis regulator)
- NR1H2 (nuclear receptor subfamily 1 group H member 2)
- AIP (AHR interacting HSP90 co-chaperone)
- PAXX (PAXX non-homologous end joining factor)
- TRAPPC1 (trafficking protein particle complex subunit 1)
- EXOSC5 (exosome component 5)
- LENG1 (leukocyte receptor cluster member 1)
- GPR101 (G protein-coupled receptor 101)
- PPP1CA (protein phosphatase 1 catalytic subunit alpha)
- RABAC1 (Rab acceptor 1)
- MCRIP1 (MAPK regulated corepressor interacting protein 1)
- RNF113A (ring finger protein 113A)
- ZNRD2 (zinc ribbon domain containing 2)
- FAU (FAU ubiquitin like and ribosomal protein S30 fusion)
- ALKBH7 (alkB homolog 7, RNA demethylase)
- TBCB (tubulin folding cofactor B)
- MPG (N-methylpurine DNA glycosylase)
- SGF29 (SAGA complex associated factor 29)
- PIN1 (peptidylprolyl cis/trans isomerase, NIMA-interacting 1)
- MZT2B (mitotic spindle organizing protein 2B)
- TRABD (TraB domain containing)
- CCDC107 (coiled-coil domain containing 107)
- ACD (ACD shelterin complex subunit and telomerase recruitment factor)
- RNASEH2C (ribonuclease H2 subunit C)
- NOSIP (nitric oxide synthase interacting protein)
- PEX16 (peroxisomal biogenesis factor 16)
- CDK2AP2 (cyclin dependent kinase 2 associated protein 2)
- ELOB (elongin B)
- IDH3G (isocitrate dehydrogenase (NAD(+)) 3 non-catalytic subunit gamma)
- DHPS (deoxyhypusine synthase)
- OXLD1 (oxidoreductase like domain containing 1)
- SCAND1 (SCAN domain containing 1)
- SF3B5 (splicing factor 3b subunit 5)
- C19orf53 (chromosome 19 open reading frame 53)
- ARL6IP4 (ARF like GTPase 6 interacting protein 4)
- ZNF581 (zinc finger protein 581)
- DGCR6L (DiGeorge syndrome critical region gene 6 like)
- MYG1 (MYG1 exonuclease)
- MRPL28 (mitochondrial ribosomal protein L28)
- EIF3G (eukaryotic translation initiation factor 3 subunit G)
- YJU2 (YJU2 splicing factor homolog)
- BBLN (bublin coiled coil protein)
- RANGRF (RAN guanine nucleotide release factor)
- NUBP2 (NUBP iron-sulfur cluster assembly factor 2, cytosolic)
- THAP7 (THAP domain containing 7)
- NDUFA11 (NADH:ubiquinone oxidoreductase subunit A11)
- LAGE3 (L antigen family member 3)
- ADISSP (adipose secreted signaling protein)
- COPE (coat protein complex I subunit epsilon)
- FAM174C (family with sequence similarity 174 member C)
- LAMTOR4 (late endosomal/lysosomal adaptor, MAPK and MTOR activator 4)
- MRPL38 (mitochondrial ribosomal protein L38)
- CHMP6 (charged multivesicular body protein 6)
- RPS15 (ribosomal protein S15)
- RBM42 (RNA binding motif protein 42)
- NOC4L (nucleolar complex associated 4 homolog)
- ATP6V1F (ATPase H+ transporting V1 subunit F)
- CIAO2B (cytosolic iron-sulfur assembly component 2B)
- THAP3 (THAP domain containing 3)
- CCDC22 (CCC complex scaffolding subunit CCDC22)
- VPS28 (VPS28 subunit of ESCRT-I)
- UBXN1 (UBX domain protein 1)
- UBL7 (ubiquitin like 7)
- TMEM160 (transmembrane protein 160)
- FBXL15 (F-box and leucine rich repeat protein 15)
- CLPP (caseinolytic mitochondrial matrix peptidase proteolytic subunit)
- TWF2 (twinfilin actin binding protein 2)
- NDUFB7 (NADH:ubiquinone oxidoreductase subunit B7)
- TFPT (TCF3 fusion partner)
- DRAP1 (DR1 associated protein 1)
- SNAPC2 (small nuclear RNA activating complex polypeptide 2)
- CCDC12 (coiled-coil domain containing 12)
- PARD6A (par-6 family cell polarity regulator alpha)
- TSSC4 (tumor suppressing subtransferable candidate 4)
- BAD (BCL2 associated agonist of cell death)
- CNPY3 (canopy FGF signaling regulator 3)
- CUEDC2 (CUE domain containing 2)
- METTL26 (methyltransferase like 26)
- SMIM29 (small integral membrane protein 29)
- NDUFA13 (NADH:ubiquinone oxidoreductase subunit A13)
- BACC1 (BPTF associated chromatin complex component 1)
- MRPL54 (mitochondrial ribosomal protein L54)
- PCIF1 (phosphorylated CTD interacting factor 1)
- STUB1 (STIP1 homology and U-box containing protein 1)
- SPSB3 (splA/ryanodine receptor domain and SOCS box containing 3)
- TRAPPC6A (trafficking protein particle complex subunit 6A)
- MIIP (migration and invasion inhibitory protein)
- GUK1 (guanylate kinase 1)
- DDX49 (DEAD-box helicase 49)
- AURKAIP1 (aurora kinase A interacting protein 1)
- SSNA1 (SS nuclear autoantigen 1)
- RABGGTA (Rab geranylgeranyltransferase subunit alpha)
